regulation of bile acid metabolic process (GO:1904251)
Homo sapiens, miEAA, GO Annotations indirect mature

microRNAs (46):
hsa-miR-10a-5p, hsa-miR-1229-3p, hsa-miR-124-3p, hsa-miR-1266-3p, hsa-miR-1285-5p, hsa-miR-1304-3p, hsa-miR-138-2-3p, hsa-miR-1538, hsa-miR-1910-3p, hsa-miR-2114-3p, hsa-miR-219b-3p, hsa-miR-23b-3p, hsa-miR-2467-3p, hsa-miR-302f, hsa-miR-3074-5p, hsa-miR-3116, hsa-miR-3202, hsa-miR-33a-5p, hsa-miR-3714, hsa-miR-3910, hsa-miR-4307, hsa-miR-4433a-3p, hsa-miR-4433b-3p, hsa-miR-449b-3p, hsa-miR-4533,
hsa-miR-4700-3p, hsa-miR-4722-5p, hsa-miR-4745-3p, hsa-miR-4768-3p, hsa-miR-497-5p, hsa-miR-506-3p, hsa-miR-605-3p, hsa-miR-615-3p, hsa-miR-6504-3p, hsa-miR-6511a-5p, hsa-miR-6720-3p, hsa-miR-6748-3p, hsa-miR-6807-5p, hsa-miR-6808-5p, hsa-miR-6823-3p, hsa-miR-6893-5p, hsa-miR-7151-3p, hsa-miR-7152-5p, hsa-miR-877-3p, hsa-miR-92a-3p, hsa-miR-940
